GO term: uropod membrane
Species: Homo sapiens
Database: Gene Ontology annotations
Description: The portion of the plasma membrane surrounding a uropod.
Identifier: GO:0031259
Synonyms: uropodium membrane
Parent terms: is a cell projection membrane; is a cell trailing edge membrane; part of uropod
Aspect: cellular component
Evidence codes: IDA direct assay

Genes annotated directly (2):
- ICAM5 (intercellular adhesion molecule 5): located in, IDA PMID:10893271
- SCIMP (SLP adaptor and CSK interacting membrane protein): located in, IDA PMID:21930792
